# DACH1 (dachshund family transcription factor 1)

Organism: Homo sapiens
Source: ChEA3 tissue library, adipose
Content: genes co-expressed with the factor in samples of this tissue

Co-expressed genes (300):
LDB2, TEK, MEF2A, MFSD6, MECOM, RNF38, MTF2, FBXO11, CYYR1, SLC10A6, PKP4, PUM2, PTBP2, FLI1, ZNF326, ADGRL4, LUC7L2, MTUS1, WWP1, SH3BGRL2, ZMYND11, PRKCH, MYCT1, LRCH1, QKI,
PPM1A, SPTLC2, AFDN, CD2AP, PDE9A, FAM13C, ANKRD29, TCF4, PTPRB, S1PR1, KAT2B, TTC19, TSPAN7, ENPP4, AIF1L, LRRC8C, MYO5C, PAFAH1B1, RAPGEF5, ENTREP1, PICALM, TM4SF18, SRSF5, ADGRF5, TSPAN12,
DSC2, EMCN, NOSTRIN, HMGB1, ATP8A1, N4BP2L1, GPR160, SLC6A2, MBNL1, RBM26, NR1D2, EPAS1, A2M, YTHDC1, EFCAB14, ERG, CSDE1, CCDC85A, ETS1, HECW2, HNRNPH1, USP4, MBD2, IGIP, EIF4E3,
GUCY1B1, CCDC191, BMP5, RHOJ, UACA, PLCB4, PPP3CB, SRSF11, EFNB2, GUCY1A1, KMT5B, AGO4, THOC1, FGD5, ZBTB14, CALM1, GIMAP6, DNM3, PREX2, MAP4K3, RAPGEF4, DDX5, OSBPL9, KLHDC1, KDR,
ZMAT1, GIMAP8, RIMKLB, CCNT2, RFX3, PECAM1, ENPEP, KDM7A, HEY1, JAM2, SPARCL1, PCDHB4, CNOT6L, RAB14, ANAPC4, LAMA3, DSG2, DOCK9, FGFR2, MBNL2, CNTNAP3B, SF3B1, FRA10AC1, KL, IRAG2,
ITGA1, CD300LG, ARL15, POLI, CTNND1, NEK3, FLT1, FRMD3, VAMP4, TMEM150C, ZNF182, DPP8, PDE2A, KCTD12, PTPN12, MEOX2, HNRNPA2B1, C6orf141, KLF11, ELOVL7, HNRNPA3, ZBTB18, PARM1, ITSN2, FBXO3,
TENT2, RSBN1, ABLIM1, ABI1, EWSR1, SHE, MBTD1, KLHL23, ZDHHC17, BMPR2, KLF8, GLCCI1, COL25A1, LIMCH1, BET1P1, GIPC2, RNF180, ELAPOR2, CD46, ABCA5, ZNF700, PLEKHF2, ADAM22, LRATD2, GGNBP2,
F8, PRPF3, SLC60A1, FAM124B, DDHD2, U2SURP, CPSF6, EPB41L2, PHF10, TBC1D15, DOCK4, WAC, LRRC70, FCHO2, PALMD, TRPC6, GPBP1, CD93, EBF3, CTPS2, SLAIN2, PRP4K, RBM17, ZNF662, PPP3R1,
KLHL3, GCLC, PABIR2, ARGLU1, TACC1, SENP7, DENND6A, REV1, MARK1, MYO6, SEC62, SNX1, CRBN, PIK3CB, CARD8, GIMAP5, ST8SIA4, TGFBR2, CLIC2, NIPSNAP3B, CD34, PCMTD1, CACHD1, OGA, TSPAN2,
HBP1, MYRIP, GABPA, LUC7L3, ARHGEF7, TMCC3, DPY19L2, RANP4, AFTPH, CCDC68, MSANTD2, DGKE, MT-ND1, FCHSD2, ECSCR, DPY19L2P1, CCDC82, PPP1R21, KHDC4, RCOR3, RAP1A, PNISR, ARHGAP29, MAGI1, AC069282.6,
GNAQ, PCMTD2, TMTC1, DYRK1A, FAM107B, NHLRC3, SV2B, HSD17B13, SETD3, KIAA1217, ST6GALNAC1, DAZAP2, CNBP, WDR26, BMX, RNF19A, TAB2, NOVA1, SORBS1, DYNC1LI2, BEND7, CAT, RBBP6, TENM1, SCNN1B,
SEPTIN4, MCTP1, RGS22, ZNF366, GPC3, PAPOLA, LNX1, MAP2, TRA2A, ANGEL2, LPAR6, MEF2C, PDGFB, FOXJ3, GIMAP4, KBTBD2, CADPS2, SKAP2, DDX17, RSRC2, NTRK2, IKZF5, TNRC6A, MTURN, RUNDC3B
